# Mossy cells (mc), Hippocampus

Organism: Mus musculus
Source: singleCellBase
Tissue: Hippocampus

Markers, PMID 33084572 (5):
Nrgn, Neurod2, Nrn1, Fh12, Slc17a7

Papers: Developmental, cellular, and behavioral phenotypes in a Mouse model of congenital hypoplasia of the dentate gyrus
